Disease: Congenital Hydrocephalus 5
Species: Rattus norvegicus
Database: Rat Genome Database disease ontology annotations
Identifier: DOID:9002758
Synonyms: HYC5
Parent terms: is a congenital hydrocephalus
Evidence codes: ISO sequence orthology

Genes annotated directly (1):
- Smarcc1 (SWI/SNF related BAF chromatin remodeling complex subunit C1): ISO from ClinVar PMID:25741868 | susceptibility, ISO from OMIM
